Organism: Homo sapiens
Source: MSigDB 2026.2.Hs, GO biological process

Members (22):
CERS2 CNTF EPHA4 FIGNL2 GRN INPP5F KIAA0319 KREMEN1 MIR221 MIR222 MIR431 PTN PTPRS PUM2 RGMA RTCA RTN4R RTN4RL1 SCARF1 SPP1 STK24 THY1

Set: GOBP_REGULATION_OF_NEURON_PROJECTION_REGENERATION
regulation of neuron projection regeneration
Exact source: GO:0070570
